Vascular Degeneration
Homo sapiens, Harmonizome dataset DisGeNET Gene-Disease Associations

Link: https://www.disgenet.org/browser/0/1/0/C1281300
Set type: disease
Association: gene-disease associations curated from genetic association studies
Measurement: genetic association by data aggregation from genome-wide association and other genetic association studies

Genes (10):
APP ARG2 ASPH EDN1 EMCN FLT1 IGF1 NOTCH3 PPARA TXNIP
